GO term: fibroblast growth factor receptor signaling pathway
Species: Mus musculus
Database: Gene Ontology annotations
Description: The series of molecular signals generated as a consequence of a fibroblast growth factor receptor binding to one of its physiological ligands.
Identifier: GO:0008543
Synonyms: FGF receptor signaling pathway; FGF receptor signalling pathway; FGFR signaling pathway; fibroblast growth factor receptor signalling pathway
Parent terms: is a cell surface receptor protein tyrosine kinase signaling pathway; part of cellular response to fibroblast growth factor stimulus
Child terms with annotated genes: fibroblast growth factor receptor signaling pathway involved in negative regulation of apoptotic process in bone marrow cell (1); fibroblast growth factor receptor signaling pathway involved in hemopoiesis (1); fibroblast growth factor receptor signaling pathway involved in positive regulation of cell proliferation in bone marrow (1); fibroblast growth factor receptor signaling pathway involved in orbitofrontal cortex development (2); positive regulation of MAPKKK cascade by fibroblast growth factor receptor signaling pathway (6); fibroblast growth factor receptor apoptotic signaling pathway (3)
Aspect: biological process
Evidence codes: IBA biological aspect of ancestor; IDA direct assay; IEA electronic annotation; IGI genetic interaction; IMP mutant phenotype; IPI physical interaction; ISO sequence orthology; ISS sequence or structural similarity

Genes annotated directly (40):
- Ccn2 (cellular communication network factor 2): acts upstream of or within, IDA PMID:9184077
- Cep57 (centrosomal protein 57): involved in, IEA; ISO; ISS PMID:12717444
- Chrd (chordin): involved in, IGI with Nog (part of forebrain development) PMID:12397106; IGI with Chrd (part of forebrain development) PMID:12397106
- Crkl (Crk like proto-oncogene, adaptor protein): acts upstream of or within, IMP PMID:16399079
- Enpp1 (ectonucleotide pyrophosphatase/phosphodiesterase 1): involved in, IMP (part of bone development) PMID:32980560
- Ext1 (exostosin glycosyltransferase 1): acts upstream of or within, IMP PMID:20022960; IDA (part of mesodermal cell differentiation; part of stem cell differentiation) PMID:22556407; IMP (part of mesodermal cell differentiation; part of stem cell differentiation) PMID:22556407; IMP (part of lung development) PMID:28859094; 3 more | acts upstream of or within positive effect, IMP (part of outflow tract morphogenesis; part of heart formation) PMID:26295701
- Fat4 (FAT atypical cadherin 4): acts upstream of or within, IMP PMID:26116661
- Fgf1 (fibroblast growth factor 1): acts upstream of or within, ISO | involved in, ISS; IBA; IEA; ISO
- Fgf15 (fibroblast growth factor 15): acts upstream of or within, ISO | involved in, IEA; IBA
- Fgf17 (fibroblast growth factor 17): acts upstream of or within, IDA PMID:10381577 | involved in, IBA
- Fgf18 (fibroblast growth factor 18): acts upstream of or within, IGI with Fgfr3 (occurs in mesenchymal stem cell; occurs in future arm mesenchyme) PMID:15781473 | involved in, IBA
- Fgf2 (fibroblast growth factor 2): acts upstream of or within, ISO | involved in, IBA; IEA; ISO
- Fgf21 (fibroblast growth factor 21): involved in, IEA; IBA
- Fgf23 (fibroblast growth factor 23): acts upstream of or within, IPI with Kl PMID:16436388; IPI with Fgfr1 PMID:16436388 | involved in, IBA
- Fgf3 (fibroblast growth factor 3): acts upstream of or within, IDA PMID:1376141; ISO | involved in, IBA; IEA
- Fgf8 (fibroblast growth factor 8): acts upstream of or within, IDA PMID:10381577; IMP (occurs in neuron; occurs in olfactory epithelium) PMID:16245339; IDA PMID:9435295; ISO | involved in, IBA
- Fgf9 (fibroblast growth factor 9): acts upstream of or within, IMP (occurs in Sertoli cell; occurs in gonad) PMID:15229180; IGI with Fgfr1 (occurs in cardiac muscle cell; occurs in heart ventricle) PMID:15621532; IGI with Fgfr2 (occurs in cardiac muscle cell; occurs in heart ventricle) PMID:15621532; IMP (occurs in hindgut) PMID:16308329; 1 more | involved in, IBA; ISO
- Fgfr1 (fibroblast growth factor receptor 1): acts upstream of or within, IGI with Fgf9 (occurs in cardiac muscle cell; occurs in heart ventricle) PMID:15621532; IGI with Fgfr2 (occurs in cardiac muscle cell; occurs in heart) PMID:16778080; IGI with Fgf21 PMID:18187602; IGI with Klb PMID:18187602; 4 more | involved in, IEA; IBA; ISO
- Fgfr2 (fibroblast growth factor receptor 2): acts upstream of or within, IGI with Fgf9 (occurs in cardiac muscle cell; occurs in heart ventricle) PMID:15621532; IGI with Fgf10 (occurs in epithelial cell; occurs in submandibular gland primordium epithelium) PMID:15972105; IGI with Fgfr1 (occurs in cardiac muscle cell; occurs in heart) PMID:16778080; IMP PMID:16989802; 5 more | involved in, IEA; IBA; ISO
- Fgfr3 (fibroblast growth factor receptor 3): acts upstream of or within, IDA (occurs in chondrocyte) PMID:14699054; IGI with Fgf18 (occurs in mesenchymal stem cell; occurs in future arm mesenchyme) PMID:15781473; IGI with Fgf21 PMID:18187602; IGI with Klb PMID:18187602; 3 more | involved in, IEA; ISS; IBA; ISO
- Fgfr4 (fibroblast growth factor receptor 4): acts upstream of or within, IGI with UniProtKB:O95750 PMID:18187602; IGI with UniProtKB:P05230 PMID:18187602; ISO | involved in, IEA; ISS; IBA; ISO
- Fgfrl1 (fibroblast growth factor receptor-like 1): involved in, IEA
- Flrt1 (fibronectin leucine rich transmembrane protein 1): involved in, IMP PMID:16872596; IMP PMID:20421966
- Flrt2 (fibronectin leucine rich transmembrane protein 2): involved in, IMP PMID:16872596
- Flrt3 (fibronectin leucine rich transmembrane protein 3): involved in, IMP PMID:16872596
- Frs2 (fibroblast growth factor receptor substrate 2): acts upstream of or within, IGI with Grb2 PMID:11585837; IGI with Sos1 PMID:11585837; IGI with Fgf4 PMID:15870281; IGI with Fgf2 (occurs in fibroblast; occurs in embryo) PMID:17868091; 2 more | involved in, IBA
- Grb2 (growth factor receptor bound protein 2): acts upstream of or within, IGI with Frs2 PMID:11585837; IGI with Sos1 PMID:11585837
- Ift80 (intraflagellar transport 80): acts upstream of or within, IMP PMID:30683845
- Iqgap1 (IQ motif containing GTPase activating protein 1): involved in, IMP PMID:17563371
- Kif16b (kinesin family member 16B): involved in, IMP PMID:21238925
- Klb (klotho beta): acts upstream of or within, IGI with Fgf21 PMID:18187602; IGI with Fgfr1 PMID:18187602; IGI with Fgfr3 PMID:18187602
- Ndst1 (N-deacetylase/N-sulfotransferase (heparan glucosaminyl) 1): acts upstream of or within, IMP (occurs in fibroblast; occurs in head mesenchyme) PMID:16020517
- Nog (noggin): involved in, IGI with Nog (part of forebrain development) PMID:12397106; IGI with Chrd (part of forebrain development) PMID:12397106
- Ptpn11 (protein tyrosine phosphatase, non-receptor type 11): involved in, IEA; ISO
- Rab14 (RAB14, member RAS oncogene family): involved in, IMP PMID:21238925
- Rhod (ras homolog family member D): acts upstream of or within, IDA PMID:23034183; IMP PMID:23034183
- Shcbp1 (Shc SH2-domain binding protein 1): involved in, IMP PMID:22508726; IBA
- Sos1 (SOS Ras/Rac guanine nucleotide exchange factor 1): acts upstream of or within, IGI with Frs2 PMID:11585837; IGI with Grb2 PMID:11585837
- Tbx2 (T-box 2): involved in, IMP PMID:33795231
- Trim71 (tripartite motif-containing 71): involved in, IMP PMID:22508726

Genes annotated directly: involved in, IBA (4):
- Churc1 (churchill domain containing 1)
- Fgf10 (fibroblast growth factor 10)
- Fgf22 (fibroblast growth factor 22)
- Kl (klotho)

Genes annotated directly: acts upstream of or within, ISO | involved in, IBA (7):
Fgf20, Frs3, Fgf4, Fgf16, Fgf6, Fgf7, Fgf5

Shown not to apply (2):
- Fgf12 (fibroblast growth factor 12): acts upstream of or within, ISO
- Fgf14 (fibroblast growth factor 14): acts upstream of or within, ISO
